Gene set: LINC02837
Species: Homo sapiens
Database: Enrichr library lncHUB lncRNA Co-Expression
Set type: genes whose expression correlates most with the named gene across public RNA-seq samples
Resource: https://amp.pharm.mssm.edu/lnchub/

Genes (100):
BICD2 HES2 COL17A1 GJB2 LTB4R TM4SF19 HR KRT75 MICALL1 ALOXE3 SERPINB5 PLA2G4E CFAP251 NOD2 GNA15 PGLYRP4 ULBP2 IL36RN KRT6B SH2D5 TMEM154 KRT6A DSG3 SACK1C ADGRF4
TRIM29 SOWAHC GJB3 TRPV3 RNASE7 FABP5 FSCN1 BNC1 TP63 IFFO2 PARD6G TYMP TM4SF19-DYNLT2B GPR87 LTB4R2 CLCA2 DENND2C GSDMC TUBA4A FAT2 ATP1B3 KRT14 RNASE10 IPPK KRT6C
GJB6 SLC10A6 SOX15 SACK1A NIPAL4 HEPHL1 IL20RB IRF6 CYP27C1 KLC3 DSP KRT17 KRT16 TENM2 CEACAM19 NECTIN1 HTR7 SACK1G LAD1 DSG1 SDR9C7 DSC2 IL38 KCTD11 ITGA6
SACK1B DUSP7 KRT3 PERP KRT74 THSD1 CENPP LYPD5 GJB5 CDH3 MEAK7 KLK9 KRT5 CERS3 PKP1 SPRR1B SFN PGLYRP3 RAET1L MAPKBP1 PKP3 PNLIPRP3 DSC3 MAPK6 AHNAK2
